positive regulation of growth rate
Drosophila melanogaster, Gene Ontology annotations

Any process that increases the rate of growth of all or part of an organism.

Identifier: GO:0040010
Synonyms: up regulation of growth rate; up-regulation of growth rate; upregulation of growth rate
Parent terms: is a regulation of growth rate; is a positive regulation of growth
Aspect: biological process
Evidence codes: IMP mutant phenotype

Genes annotated directly (1):
- p53 (p53): involved in, IMP PMID:17686972
